hspb6
Homo sapiens, Harmonizome dataset GeneRIF Biological Term Annotations

heat shock protein, alpha-crystallin-related, B6. This locus encodes a heat shock protein. The encoded protein likely plays a role in smooth muscle relaxation. [provided by RefSeq, Jan 2012] (NCBI Entrez Gene Database, 126393)

Set type: biological term
Association: gene-biological term associations from literature-supported statements describing functions of genes
Measurement: association by literature curation

Genes (13):
BAG3 CFL1 CFL2 COL1A2 DDIT4L HSPB1 HSPB6 HSPB7 HSPB8 MAPT MT1G NPM2 YWHAZ
